# negative regulation of DNA recombination (GO:0045910)

Organism: Saccharomyces cerevisiae
Source: YeastEnrichr library GO Biological Process 2018
Set type: genes annotated to a Gene Ontology biological process

Genes (16):
CDC73, ELG1, HED1, HHO1, HST1, HST2, MPH1, MSH2, MSH6, PAF1, PAP2, RPD3, SET2, SIR2, SRS2, ZIP1
